Signature: Lung_Inamura05_15genes_SCC-A
Species: Homo sapiens
Database: GeneSigDB
Description: Table 3a. The top genes selectively upregulated associated with SCC-A as calculated using the t-test statistic  P-values were calculated using Welch's ANOVA (Bonferoni correction  P=0.05) between SCC  AD  and normal lung samples. ESTs are not included
Tissue: Lung
Study organism: Human
Platform: Custom cDNA Array
Source paper: PMID 16007138, Table3a1

Genes (15):
CD47, CIT, CPSF2, CS, DHFR, DNAJC9, MCU, MEAF6, P4HA1, P4HTM, PA2G4, PATL1, PRORP, SMNDC1, WAPL
